Organism: Macaca mulatta
Source: Gene Ontology annotations
Aspect: molecular function
Evidence codes: IBA biological aspect of ancestor; IEA electronic annotation

Genes annotated directly (3):
- TACR3: enables, IEA; IBA
- TACR2: enables, IEA
- TACR1: enables, IEA

GO term: tachykinin receptor activity
Combining with a tachykinin neuropeptide and transmitting the signal across the membrane by activating an associated G-protein.
Identifier: GO:0004995
Parent terms: is a neuropeptide receptor activity
Child terms with annotated genes: substance P receptor activity (1); substance K receptor activity (1); neuromedin K receptor activity (1)
